GIPC1
Homo sapiens, Harmonizome dataset Pathway Commons Protein-Protein Interactions

GIPC PDZ domain containing family, member 1. GIPC1 is a scaffolding protein that regulates cell surface receptor expression and trafficking (Lee et al., 2008 [PubMed 18775991]).[supplied by OMIM, Apr 2009] (NCBI Entrez Gene Database, 10755)

Link: http://www.ncbi.nlm.nih.gov/gene/10755
Set type: interacting protein
Association: protein-protein associations from low-throughput or high-throughput protein-protein interaction data
Measurement: association by data aggregation

Genes (323):
NTRK2, COX5B, TPBG, NACA, GFAP, NUP93, CSNK1D, RPL11, BBS9, RNPC3, PRKCA, LSM2, MYH2, TUBA1A, IGF1R, AXIN1, VAT1, RPS4X, CCNT1, CDC42EP1, SF3B1, SNRNP48, BANF1, RAE1, H1-3,
IQGAP3, ARL8B, TRIM33, SEMA4C, UBC, NEFM, HNRNPUL1, MMS19, SRRM1, CD93, TENT4A, CROCC, PDCD7, DDIT3, TAGLN, BET1, HNRNPH1, PIMREG, RPS14, HLTF, DES, TUBB, RPRD1A, CAMSAP3, RB1CC1,
CSNK1A1, RPL35A, ESS2, HEY1, PLEC, SSR4, ELAVL1, SDC4, KIF1B, UNC45A, RBMS1, MSH6, COA5, OGT, MYL12A, PRPF19, CTNNA1, LRP1, SEC16A, MSANTD4, RPL38, CDC42, ERI2, RPS28, YIPF1,
ARL1, PRPF3, WDR48, LDHB, LENG1, ZMAT5, CELF2, CEP55, PTBP3, UPF2, VIPAS39, PRPF31, ZFPM1, XPO1, ENKD1, GEMIN4, AIMP2, RPS11, MARS1, RBM39, TMEM33, FAM110B, SERPINE1, POLR2A, COPB2,
RAN, FIP1L1, PRMT1, SNAP29, TNPO1, GNL3L, TMED10, ASF1A, SNX3, CCDC77, CHAF1A, AP3B1, ITGA5, CELF1, TEX15, ARHGEF2, PUM1, TRIM21, RCBTB1, SNRPA, DIAPH3, GRIA4, XPO5, HOXC8, SRI,
FLYWCH1, MAP2, LARS1, DYNLT1, SH3BP4, RAB23, TF, TERF2, RGS1, TCF20, ANAPC10, OTUD4, LAGE3, SSRP1, PRC1, IQCB1, PDXDC1, MATR3, NUP155, XIRP1, HSD17B4, MAZ, GSTP1, SF3A1, IER3IP1,
MYBBP1A, HSPB1, CFL1, EIF4G2, ABL1, CTNNB1, SCN3A, NTRK1, TP53, DNM1, WDR41, HMMR, HIKESHI, LRP8, SMARCB1, SEMA4B, CPSF6, RAC3, XRCC6, TXN, TRIP11, TNPO2, RRP36, MYO6, HOXB9,
GTSE1, ALYREF, BCL7C, TIA1, RAB10, MKI67, TAF15, CUL2, APC, PCM1, PTBP1, UPF1, PCMTD2, HNRNPF, C1orf35, RGS19, MARCKS, SEC24B, CNOT12, RALY, THOC2, CDC14A, TIMM44, H1-4, BCAS2,
HIRA, RPS10, PPIL1, SACK1D, LHCGR, PPIH, TNRC6C, CDC23, MED8, SUGP2, MYL6, NARF, HERC1, SACS, KLF16, RBFOX2, BCR, PLS3, LRP2, ACTN1, HOXA9, SLC2A1, RPL30, MYH10, HNRNPA1,
ACTR1A, VPS33B, SNRPE, KLHL40, YKT6, GATAD2A, SETX, ARHGEF17, MAP7D2, RPS7, SF3B5, ASH2L, NOL8, TARDBP, XRCC5, TYRP1, LSM14A, NUP50, LRRFIP2, CTPS1, TGFBR3, RABAC1, ADGRV1, ZNF768, GCN1,
MCM7, SACK1H, TMPO, ANXA2, CDK2, STIP1, NOC2L, SMARCA5, YWHAH, HSPA1B, CCDC59, MED30, CLASP1, RPS19BP1, BACH1, MAGOH, GSK3B, FYTTD1, ADRB1, SRP19, CSE1L, TMTC2, CAD, DNAJA2, RBM14,
SKA3, MARK2, DRD2, CLASP2, MYO1C, FZD3, PDCD6, CSNK1E, PHF5A, CAMSAP2, ZNF408, RPS27, ARCN1, CDK17, RER1, SSBP1, DYNLL2, TOPBP1, XPC, FIS1, TFCP2, PTBP2, NCOR1, HSP90AA1, RAB8B,
SNRNP35, ITGA6, FRG1, CDV3, MSX1, TUBA1C, SUPT16H, HMGB1, DAZAP1, IPO5, DNAJC9, MZT2B, SF3B2, FLII, COL1A1, HOXC9, PUF60, NRP1, HECW2, DRD3, RBM4, RAB1A, SEPTIN9
